microRNA set: Gpr183
Species: Mus musculus
Database: miEAA, miRTarBase mature

microRNAs (2):
mmu-miR-1192, mmu-miR-495-3p
